Drosophila adiastola: curated Gene Ontology annotations
Source: UniProt-GOA
Evidence codes: ISS sequence or structural similarity

alcohol dehydrogenase (NAD+) activity (molecular function, GO:0004022)
- Adh (Alcohol dehydrogenase): enables, ISS
